ABalppaapp
Caenorhabditis elegans, Alliance of Genome Resources curated wild-type expression

embryonic cell

Identifier: WBbt:0006576
Parent terms: is a embryonic cell

Genes expressed here (2):
- elt-6 (Transcription factor elt-6): (Nematoda Life Stage, in situ reporter) PMID:11532911
- egl-18 (Putative transcription factor egl-18): (Nematoda Life Stage, in situ reporter) PMID:11532911
